Organism: Homo sapiens
Source: KEA3, HIPPIE library
Content: binding partners from HIPPIE

Interacting proteins (5):
- CLK1 (CDC like kinase 1)
- FBXL17 (F-box and leucine rich repeat protein 17)
- NEDD4 (NEDD4 E3 ubiquitin protein ligase)
- ESR2 (estrogen receptor 2)
- VIM (vimentin)

Kinase: STK31 (serine/threonine kinase 31)
